NLS-bearing protein import into nucleus
Homo sapiens, miEAA, miRPathDB GO Biological process mature

microRNAs (3):
- hsa-miR-181b-5p
- hsa-miR-708-5p
- hsa-miR-92a-3p
